# 1-phosphatidylinositol-4,5-bisphosphate 3-kinase activity

Organism: Bos taurus
Source: Gene Ontology annotations
Aspect: molecular function
Evidence codes: IBA biological aspect of ancestor; IEA electronic annotation

Catalysis of the reaction: a 1-phosphatidyl-1D-myo-inositol 4,5-bisphosphate + ATP = a 1-phosphatidyl-1D-myo-inositol 3,4,5-trisphosphate + ADP + H+.

Genes annotated directly (2):
- PIK3CA (phosphatidylinositol-4,5-bisphosphate 3-kinase catalytic subunit alpha): enables, IEA; IBA
- PIK3R6 (phosphoinositide-3-kinase regulatory subunit 6): contributes to, IEA

Genes annotated directly: enables, IEA (4):
- PIK3C2A (phosphatidylinositol-4-phosphate 3-kinase catalytic subunit type 2 alpha)
- PIK3CB (phosphatidylinositol-4,5-bisphosphate 3-kinase catalytic subunit beta)
- PIK3CD (phosphatidylinositol-4,5-bisphosphate 3-kinase catalytic subunit delta)
- PIK3CG (phosphatidylinositol-4,5-bisphosphate 3-kinase catalytic subunit gamma)

Identifier: GO:0046934
Synonyms: phosphatidylinositol-4,5-bisphosphate 3-kinase activity
Parent terms: is a phosphatidylinositol kinase activity
